Transcription factor: HSF2 (heat shock transcription factor 2)
Species: Homo sapiens
Database: ChEA3 tissue library, pancreas
Content: genes co-expressed with the factor in samples of this tissue

Co-expressed genes (300):
ZUP1, CRY1, WTAP, IFT57, AKIRIN1, COQ10B, RAB2A, IMPA1, RNF138, E2F6, SLC71A1, PRMT9, ZNF256, ZNF287, PTBP2, DNAJC27, FAM199X, SHLD3, TBK1, ASNSD1, STARD3NL, TRMT11, MOB4, THAP9, PAIP1,
RBM27, MYNN, GNPDA2, CTDSPL2, ATAD1, RWDD4, SBDS, NUDT11, RBM11, KANSL2, MORF4L2, DYNC1LI1, SAMD8, HOMER1, ABHD17B, SEC22C, BLTP3B, ZCCHC3, PPP4R2, ADNP2, CGRRF1, KLHL15, PRKRA, CDKN2AIP, TMEM38B,
ZNF639, TAF11, ACP1, HNRNPC, PITHD1, PPP1R2, POC5, ARMC1, AAGAB, C2orf69, FBXO33, ZNF570, ABHD13, MAPK6, CCNC, TRPC1, MKRN2, FAM76B, LZTFL1, TRUB1, ZNF304, TSNAX, MATCAP2, IPPK, FBXO36,
RAB18, ZNF77, PARL, VMA21, RBM3, PSMC1, ZNF658B, CIBAR1, NANP, ARL5A, RMP64, ATG5, UBE2D2, COPS3, CNBP, ARMCX5, COX11, OAT, MARCHF7, SAR1A, EAF1, YWHAQ, PEX2, VBP1, HSPA9,
PCGF6, PPP2CA, EFCAB7, RSL24D1, XRCC6, PSMD7, ZNF658, HNRNPDL, C9orf72, TCEA1, ZNF24, ZDHHC4, TYW2, YEATS4, CEBPG, NR1D2, HAPSTR1, ANKMY2, FAM169A, NUP54, KRR1, PDRG1, AIMP1, ZNF433, ATP6V1H,
PET117, PPP1R8, PNPLA8, TRAPPC13, ZNF711, ZNF222, MARCHF5, GNL3, UBA2, MMADHC, FYTTD1, MOAP1, BBS12, ARPP19, TRIM23, TOMM20, PSMB1, VAPA, HSPA14, PCMT1, SLC25A32, GPBP1, MTX3, TIGD6, GCFC2,
CAPN7, CNEP1R1, SBDSP1, TMEM9B, POLR2M, ETF1, OSCP1, MIS12, ZNF136, FBXW11, PRELID3B, TSN, CLGN, ING3, ZNF627, MATR3, RWDD2A, RFK, ARMC2, SLC25A38, DSTN, UBE2G1, RNMT, RTCB, STEEP1,
FBXO45, CHMP2B, ZNF569, PSMD10, GPRASP2, MAP3K7, COPS2, NMD3, SP3, FBXO30, PRPS1, RLIG1, EID2B, FAM168B, TAF7, THUMPD3, FAM204A, DBR1, CHST10, CCNH, CDK8, DDX20, C17orf58, NCK1, ZBTB6,
ANKRD49, CASP3, HSPA13, MLF1, WDR45B, PSMD12, ZNF35, SMN2, DYNLT3, RP11-61N20.3, BOD1, PAQR3, USP16, ETAA1, RARS2, ZBTB24, POLR1F, TNPO1, SCOC, TASP1, XPO4, ZNF625-ZNF20, PCNP, MAPK8, CHIC2,
OSGIN2, SERINC1, AZI2, ELAC1, FASTKD2, AP1AR, H3-3B, SLC30A9, ZNF699, MIER3, ZNF410, MFF, LSM14A, RRN3, IFT52, SLC25A12, ZNF670, EIF5A2, SDE2, GHITM, BCAS2, GYG1, STRAP, BZW1, ATG4A,
DDIT3, IFT88, LIN7C, RCHY1, SLC25A46, ANAPC10, DNAJB14, SMARCE1, HIGD1A, POLR3F, UQCRFS1, KCMF1, PDXP, PPM1B, APTX, LRRC9, NAE1, RHEB, BLOC1S2, RP1-131F15.2, RBM45, PSMD11, C8orf88, NKIRAS1, CNOT7,
CTD-3138B18.4, DDX24, RAB11FIP2, MAD2L1BP, NAA30, ZBTB10, CCNT1, TIPRL, AASDHPPT, HNRNPH2, SLC35G2, ZCCHC10, EOLA2, BAG5, RBMX, CDS2, RAB39B, HNRNPLL, INTS12, QRSL1, C3orf38, CDV3, ZNF10, ZNF420, IER3IP1
